Organism: Homo sapiens
Source: Probes & Drugs

Targets (17):
- ALDH1A1 (aldehyde dehydrogenase 1 family member A1): biochemical pActivity 4.6
- APEX1 (apurinic/apyrimidinic endodeoxyribonuclease 1): biochemical pActivity 6.5
- FBXO3 (F-box protein 3): biochemical pActivity 5.4
- FFP: biochemical pActivity 5.0
- KMT2A (lysine methyltransferase 2A): biochemical pActivity 4.55
- MAPT (microtubule associated protein tau): biochemical pActivity 5.4
- MEN1 (menin 1): biochemical pActivity 4.55
- PRKCA (protein kinase C alpha): biochemical pActivity 4.37
- PRKCB (protein kinase C beta): biochemical pActivity 4.01
- PRKCD (protein kinase C delta): biochemical pActivity 4.01
- PRKCE (protein kinase C epsilon): biochemical pActivity 4.01
- PRKCG (protein kinase C gamma): biochemical pActivity 4.01
- PRKCH (protein kinase C eta): biochemical pActivity 4.01
- PRKCQ (protein kinase C theta): biochemical pActivity 4.01
- PRKCZ (protein kinase C zeta): biochemical pActivity 4.01
- RECQL (RecQ like helicase): biochemical pActivity 6.0
- TDP1 (tyrosyl-DNA phosphodiesterase 1): biochemical pActivity 7.02

Compound: HBDDE
